Organism: Rattus norvegicus
Source: Alliance of Genome Resources disease annotations
Evidence codes: IEA electronic annotation

Associated genes (1):
- Spred1 (sprouty-related, EVH1 domain containing 1): implicated via orthology, IEA based on SPRED1 (Hsa)

Disease: Legius syndrome
A RASopathy characterized by multiple cafe-au-lait macules and possible skin fold freckling without neurofibromas, optic gliomas, or Lisch nodules that has material basis in heterozygous mutation in the SPRED1 gene on chromosome 15q14.
Identifier: DOID:0070484
Synonyms: LGSS; neurofibromatosis type 1-like syndrome; NF1-like syndrome; NFLS; SPRED1-RELATED DISORDER
Parent terms: is a autosomal dominant disease; is a RASopathy; is a Cafe-au-Lait Spots
